Organism: Gallus gallus
Source: miRDB v6.0
Method: targets predicted by MirTarget, scored from 50 to 100; a score above 80 is most likely real

Predicted targets, score 80 to 90 (21):
ADAMTS18, ATP6V0C, CMTR1, DLG2, DNAJB6, DPF2, GPR35, H4C35, LOC769223, LSM12, MAEL, OSBPL3, PIP5K1C, PLEKHD1, PPP1R8, PRTFDC1, REEP2, SETDB1, SLC6A4, TMX1, WNK1

Predicted targets, score 90 to 100 (3):
AK6, NFASC, SLC2A2

Transcript models since retired from RefSeq, score 80 or more (15):
- XM_003641328
- XM_004934926
- XM_015280051
- XM_015287588
- XM_015293738
- XM_015293739
- XM_015298904
- XM_015298905
- XM_015298907
- XM_015298908
- XM_015298909
- XM_015298910
- XM_015298911
- XM_015298912
- XM_421181

microRNA: gga-miR-2985-5p
